# lissencephaly 1

Organism: Rattus norvegicus
Source: Alliance of Genome Resources disease annotations
Evidence codes: IEA electronic annotation

A lissencephaly characterized by an abnormally thick cortex, reduced or abnormal lamination, and diffuse neuronal heterotopia that has material basis in heterozygous mutation in the PAFAH1B1 gene on chromosome 17p13.3.

Associated genes (1):
- Pafah1b1 (platelet-activating factor acetylhydrolase 1b, regulatory subunit 1): implicated via orthology, IEA based on PAFAH1B1 (Hsa)

Identifier: DOID:0112237
Synonyms: ILS; LIS1; LISSENCEPHALY, CLASSIC; LISSENCEPHALY DUE TO LIS1 MUTATION; LISSENCEPHALY SEQUENCE, ISOLATED; PAFAH1B1-related lissencephaly
Parent terms: is a lissencephaly; is a autosomal dominant disease
